Organism: Homo sapiens
Source: Enrichr library Rare Diseases AutoRIF ARCHS4 Predictions
Set type: genes associated with a disease
Resource: https://amp.pharm.mssm.edu/geneshot/

Genes (200):
ACTN1, ACTN4, ADAM15, ADGRF4, AGRN, AKT1, AKT1S1, ANKRD52, AP3D1, APH1A, APP, ARF3, ARFGAP1, ARHGEF11, ATN1, ATRN, ATXN7L3, BAG6, BCAR1, BCL9L, BLTP2, BTBD2, CAMTA2, CAPN1, CAPNS1,
CARM1, CDC42BPB, CDC42EP1, CDH1, CDH3, CDK16, CENPB, CEP170B, CHPF, CHPF2, CIC, CLDN1, CLPTM1, CNOT12, CNOT3, CTNNA1, CTNND1, DAB2IP, DAG1, DGCR2, DNAJC5, DSC3, DSP, DVL1, DVL3,
EIF4G1, ERF, EXOC7, FAM168B, FAT2, FBRS, FBXL19, FLII, FLNB, GANAB, GBF1, GIPC1, GIT1, GJB3, GJB5, GNB1, GNB2, GPC1, GPR107, GRINA, GSK3A, GTF3C1, HDLBP, HNRNPUL1, HR,
HUWE1, IFFO2, INF2, INPPL1, INTS1, ISY1-RAB43, ITPKC, ITPR3, JUP, KDM5C, KIF1C, KLC2, KRT17, LAD1, LAMA5, LAMB2, LAMP1, LASP1, LRP10, LZTS2, MARK2, MEGF8, MICALL1, MINK1, MOGS,
MPRIP, MYH9, MYO1C, MYOF, NACC1, NCOR2, NDST1, NECTIN1, NFE2L1, NHSL3, NIBAN2, NOMO1, NOP9, NUMA1, PCNX3, PERP, PHRF1, PIP5K1A, PIP5K1C, PKP3, PLCH2, PLEKHM2, PLXNA1, PLXNB2, PRKCSH,
PRR12, PRRC2A, PRRC2B, PTK7, PTPA, PTPN23, PTPRF, PTPRK, PXN, RAB11FIP5, RAB35, RAB5B, RAD23B, RAI1, RANGAP1, RARG, REXO1, RHBDF1, RPS6KA4, RRBP1, SACK1G, SACK1H, SBF1, SBNO2, SCAF1,
SCRIB, SDC1, SDC4, SDF4, SEC16A, SEC61A1, SEMA3F, SEPTIN9, SERINC2, SERPINB5, SFN, SH3BP5L, SH3GLB2, SH3PXD2A, SHC1, SIN3B, SKI, SLC12A4, SLC27A4, SLC39A7, SLC4A2, SLC7A1, SLC9A1, SMG5, SNX33,
SPINT1, SREBF2, STK24, STRN4, SUPT6H, TACSTD2, TAOK2, TBC1D9B, TCF20, TFE3, TMEM184B, TMEM63B, TNRC18, TRAF7, TRIM29, U2AF2, UBA1, UBE2Z, UPF1, VAV2, YAP1, ZC3H7B, ZDHHC5, ZMIZ2, ZSWIM8

Gene list: Polysyndactyly orofacial anomalies
